Organism: Homo sapiens
Source: ChEA3 tissue library, innate immunity
Content: genes co-expressed with the factor in samples of this tissue

Co-expressed genes (300):
ADCY8, FOXJ3, PCDHB6, SQLE, BHLHE22, DCAF12L1, LRRC3B, AR, PRR16, ERLIN2, ZFP69B, XAGE1A, PPFIBP1, AGT, CDK6, DYNLT5, XAGE1B, ZMPSTE24, PRR32, CAP1, PCDHB8, NOMO1, MTSS1, RLF, CTD-2620I22.2,
MAGEB2, SP9, NKX2-4, PEX5L, GLUD2, OTX1, C3orf80, TWIST1, PINLYP, CACNA1E, CYP19A1, NFYC, PKDCC, TMTC1, NBPF4, RAB11FIP5, CSPG4P13, SYNCRIP, KDM4A, SPOCK1, CDK20, SGIP1, HMGA1P1, TTC29, ROBO4,
SATB2, ZNF280A, SYT3, ZNF117, NKX6-1, INAVA, KNOP1P1, OLA1, SHANK1, COL9A2, AC255361.1, EI24, CMYA5, FOXE1, TMEM184C, PPP1R2P4, YBX1P1, GABRG2, RIMS3, SPATA31F3, CAPRIN2, ADAMTS8, SEZ6L2, ISM1, SPATA31F2P,
TDO2, ALX4, PCM1, CCL21, ADAMTS15, SPNS2, DUSP9, PABPC4, CITED4, CDK19, KIF21B, RP11-726G23.10, MYO6, SLC20A2, WWC2, TRPM8, DNM1, TKTL1, SHOX2, FOXL2, EIF4G3, UCN2, MEIOB, DMRT2, PCDHGC3,
PCDHGA11, HS2ST1, GRIN2D, TMEM215, SEC63, BARX1, NT5C1A, KCNQ4, CEP170, PCDH20, PFKFB4, CARS1P2, ULBP2, PTPRK, NRG1, ZFP69, EIF4G2, CSDE1, DMRT3, BMP8B, HMGA1, NKX3-2, P3H1, NAP1L1P1, BACE1,
KLHL38, SH3RF1, POU4F2, SMAP2, DPF3, HDGF, ZNF664, NTSR1, SEPTIN8, BPNT2, FOXP2, RND3, CTPS1, RFX8, TEAD1, ACACA, COL6A1, WDR26, TCF12, APOC2, S100A16, TOMM20, ENTR1P2, ANKRD11, CBS,
CHRM3, UST, SPA17, XPR1, RPL7L1, HYOU1, LRP8, TBX18, MTHFD1L, ASAP2, PPT1, RP11-550F7.1, SYNJ2, HDAC9, ADCY6, RP5-1052I5.2, FAM216B, FAT1, ASB1, SERBP1, NPTXR, RP11-685B14.3, CANX, PHF10, RAI14,
PKP4, FAM91A3P, WDR3, MSL3B, ZC3H11A, RAB3GAP2, PTGS1, TRIT1, SPRY2, C1orf226, IGFBP3, VKORC1L1, ALKAL1, SLC22A31, SASH1, PHLDA1, MORF4L2, RP11-3J10.7, VGLL4, ZHX3, ASS1, NOMO3, RPRD1A, RGS13, PCLO,
PRRC2C, RADX, IRX5, DOCK6, ZNF521, HNRNPU, FIBCD1, MLEC, HDLBP, RPS6KA2, BX842568.2, CALN1, ATP8B2, UNC119B, TACC2, ZNF146, PPFIA3, PARP1, PRPF38A, SOCS7, NLGN4Y, WASF1, ANKS1A, CSPG4, RP11-244F12.1,
CNOT12, RFX7, SF3B2, NALF2, YWHAG, TMPRSS11F, PTPRG, CAMSAP1, NPIPA1, ZFYVE9, APBA2, C1orf198, LARP1, SEMA3D, NT5E, STC1, ULBP3, FUBP3, GPC3, SHC2, CCAR2, KLHL42, DCTN5, EPRS1, IRGQ,
SLC10A4, HNRNPA3, IPO9, DTNA, STARD4, ZFR, DYNC1H1, KLHL5, RTL6, RNASEH1P1, CLSTN2, SLC39A14, SMARCA4, CAMK2D, VAV3, FGFR1, UBFD1, TANC1, SPATA9, NF1, BCAT1, CCDC43, YLPM1, MLNR, TPR,
HERC2P2, PRDM13, SMARCA2, LIX1L, RPS10-NUDT3, AFAP1, PNN, PRKAB2, PABPC1, HNRNPA2B1, YWHAZ, PCDHGB4, RP11-201K10.3, PKM, FAM168B, GTF3C1, AARS1, ATP9A, USP31, CMAS, ALDH1L2, SLC20A1, GABRR2, TRIM24, POMGNT1

Transcription factor: YBX1 (Y-box binding protein 1)
